Set: TG(20:3(5Z,8Z,11Z)/20:4(8Z,11Z,14Z,17Z)/18:4(6Z,9Z,12Z,15Z))
Species: Homo sapiens
Database: Harmonizome dataset HMDB Metabolites of Enzymes
Link: http://www.hmdb.ca/metabolites/HMDB51331
Set type: metabolite
Association: protein-metabolite associations by manual literature curation
Measurement: association by literature curation

Genes (34):
LIPE, LIPG, DGAT1, PLB1, LIPC, LIPA, APOB, DGAT2, PNPLA3, CEL, APOC3, MOGAT3, P4HB, PNLIPRP1, LPL, APOE, MTTP, CETP, APOA1, MOGAT1, CPT1B, PNLIPRP2, PNLIP, CD36, APOA4,
APOA5, PNPLA4, CES1, MOGAT2, MGLL, SLC27A1, LIPF, CPT1A, CPT2
